Organism: Homo sapiens
Source: miEAA, miRTarBase mature

microRNAs (31):
- hsa-miR-584-5p
- hsa-miR-3123
- hsa-miR-6750-5p
- hsa-miR-599
- hsa-miR-30c-5p
- hsa-miR-6814-5p
- hsa-miR-335-5p
- hsa-miR-218-2-3p
- hsa-miR-758-5p
- hsa-miR-4733-5p
- hsa-miR-487b-3p
- hsa-miR-30b-5p
- hsa-miR-7849-3p
- hsa-miR-513b-5p
- hsa-miR-144-5p
- hsa-miR-4424
- hsa-miR-2052
- hsa-miR-324-5p
- hsa-miR-125b-2-3p
- hsa-miR-8081
- hsa-miR-432-5p
- hsa-miR-30d-5p
- hsa-miR-30a-5p
- hsa-miR-30e-5p
- hsa-miR-6757-3p
- hsa-miR-15b-3p
- hsa-miR-302f
- hsa-miR-6822-5p
- hsa-miR-5187-3p
- hsa-miR-4457
- hsa-miR-8076

microRNA set: SOBP
